Gene list: i-kappab kinase/nf-kappab signaling
Species: Homo sapiens
Database: Harmonizome dataset GO Biological Process Annotations
Description: The process in which a signal is passed on to downstream components within the cell through the I-kappaB-kinase (IKK)-dependent activation of NF-kappaB. The cascade begins with activation of a trimeric IKK complex (consisting of catalytic kinase subunits IKKalpha and/or IKKbeta, and the regulatory scaffold protein NEMO) and ends with the regulation of transcription of target genes by NF-kappaB. In a resting state, NF-kappaB dimers are bound to I-kappaB proteins, sequestering NF-kappaB in the cytoplasm. Phosphorylation of I-kappaB targets I-kappaB for ubiquitination and proteasomal degradation, thus releasing the NF-kappaB dimers, which can translocate to the nucleus to bind DNA and regulate transcription. (Gene Ontology, GO_0007249)
Link: http://amigo.geneontology.org/amigo/term/GO:0007249
Set type: biological process
Association: gene-biological process associations from curated gene annotations
Measurement: association by literature curation

Genes (44):
AVPR2, AZI2, BCL3, BTK, CD14, CHUK, HACD3, IKBKB, IKBKG, IRAK1BP1, IRAK2, LY96, MAP3K14, MAP3K7, MYO18A, NFKB1, NFKB2, NFKBIL1, NKIRAS1, NKIRAS2, NLRC3, REL, RELB, RIPK2, RIPK3,
RPS27A, SNIP1, TAB1, TAB2, TAB3, TANK, TBK1, TICAM1, TIFA, TIRAP, TLR3, TLR4, TLR8, TNIP2, TRAF6, UBA52, UBB, UBC, ZNF675
